# Decreased effector memory CD4+ T cell proportion

Organism: Homo sapiens
Source: Human Phenotype Ontology gene annotations

An abnormally decreased proportion of effector memory CD4+ T cells compared to the total number of T cells in the blood. These are memory cells that are short-lived cells that migrate to the site of an infection and attempt to eliminate the pathogen. These cells have the phenotype CD3-positive, CD4-positive, CD62L-negative, CCR7-negative, CD127-positive, CD45RA-negative, CD45RO-positive, and CD25-negative.

Genes with this phenotype in their diseases (1):
- IL27RA (interleukin 27 receptor subunit alpha): Immunodeficiency 134 (Epstein-Barr virus-specific) (OMIM:621405, 3/3)

Identifier: HP:0025624
Synonyms: Decreased proportion of CD4-positive effector memory T cells; Decreased proportion of effector memory CD4-positive, alpha-beta T cells
Parent terms: is a Decreased CD4+ memory T cell proportion; is a Abnormal effector memory CD4+ T cell proportion
